# extracellular region (GO:0005576)

Organism: Arabidopsis thaliana
Source: miEAA, GO Annotations indirect mature

microRNAs (3):
- ath-miR397a
- ath-miR408-3p
- ath-miR857
